channel regulator activity
Homo sapiens, Harmonizome dataset GO Molecular Function Annotations 2015

Modulates the activity of a channel. A channel catalyzes energy-independent facilitated diffusion, mediated by passage of a solute through a transmembrane aqueous pore or channel. (Gene Ontology, GO_0016247)

Link: http://amigo.geneontology.org/amigo/term/GO:0016247
Set type: molecular function

Genes (113):
- FXYD3 (FXYD domain containing ion transport regulator 3)
- CAV1 (caveolin 1)
- YWHAE (tyrosine 3-monooxygenase/tryptophan 5-monooxygenase activation protein epsilon)
- LRRC26 (leucine rich repeat containing 26)
- WNK1 (WNK lysine deficient protein kinase 1)
- FXYD2 (FXYD domain containing ion transport regulator 2)
- PRKCB (protein kinase C beta)
- KCNE2 (potassium voltage-gated channel subfamily E regulatory subunit 2)
- PTPN3 (protein tyrosine phosphatase non-receptor type 3)
- NPY (neuropeptide Y)
- DPP10 (dipeptidyl peptidase like 10)
- FKBP1A (FKBP prolyl isomerase 1A)
- ANK2 (ankyrin 2)
- GNB2 (G protein subunit beta 2)
- PACSIN3 (protein kinase C and casein kinase substrate in neurons 3)
- CRISP1 (cysteine rich secretory protein 1)
- STX8 (syntaxin 8)
- PHPT1 (phosphohistidine phosphatase 1)
- NRXN3 (neurexin 3)
- SCN3B (sodium voltage-gated channel beta subunit 3)
- ABCC9 (ATP binding cassette subfamily C member 9)
- PRKG1 (protein kinase cGMP-dependent 1)
- RASA1 (RAS p21 protein activator 1)
- KCNAB3 (potassium voltage-gated channel subfamily A regulatory beta subunit 3)
- SCLT1 (sodium channel and clathrin linker 1)
- STIM2 (stromal interaction molecule 2)
- CACNA2D4 (calcium voltage-gated channel auxiliary subunit alpha2delta 4)
- GRM3 (glutamate metabotropic receptor 3)
- KCNIP2 (potassium voltage-gated channel interacting protein 2)
- KCNS3 (potassium voltage-gated channel modifier subfamily S member 3)
- CFTR (CF transmembrane conductance regulator)
- NEDD4 (NEDD4 E3 ubiquitin protein ligase)
- SNTA1 (syntrophin alpha 1)
- VAMP8 (vesicle associated membrane protein 8)
- GRM2 (glutamate metabotropic receptor 2)
- FGF13 (fibroblast growth factor 13)
- SRI (sorcin)
- NRXN1 (neurexin 1)
- ATP2B4 (ATPase plasma membrane Ca2+ transporting 4)
- KCNE5 (potassium voltage-gated channel subfamily E regulatory subunit 5)
- FKBP1B (FKBP prolyl isomerase 1B)
- KCNMB2 (potassium calcium-activated channel subfamily M regulatory beta subunit 2)
- CACNA2D1 (calcium voltage-gated channel auxiliary subunit alpha2delta 1)
- NHERF1 (NHERF family PDZ scaffold protein 1)
- SCN4B (sodium voltage-gated channel beta subunit 4)
- TMPRSS3 (transmembrane serine protease 3)
- TNNI3 (troponin I3, cardiac type)
- PKP2 (plakophilin 2)
- CACNA2D3 (calcium voltage-gated channel auxiliary subunit alpha2delta 3)
- CAV3 (caveolin 3)
- PRKCZ (protein kinase C zeta)
- RACK1 (receptor for activated C kinase 1)
- HPCAL4 (hippocalcin like 4)
- FGF12 (fibroblast growth factor 12)
- FXYD7 (FXYD domain containing ion transport regulator 7)
- RANGRF (RAN guanine nucleotide release factor)
- WNK3 (WNK lysine deficient protein kinase 3)
- STX7 (syntaxin 7)
- AKAP9 (A-kinase anchoring protein 9)
- NRXN2 (neurexin 2)
- FXYD4 (FXYD domain containing ion transport regulator 4)
- KCNS1 (potassium voltage-gated channel modifier subfamily S member 1)
- MCUB (mitochondrial calcium uniporter dominant negative subunit beta)
- STX1A (syntaxin 1A)
- VTI1B (vesicle transport through interaction with t-SNAREs 1B)
- PLN (phospholamban)
- KCNE3 (potassium voltage-gated channel subfamily E regulatory subunit 3)
- DDI2 (DDI proteasomal shuttling factor 2)
- ITPR1 (inositol 1,4,5-trisphosphate receptor type 1)
- SGK2 (serum/glucocorticoid regulated kinase 2)
- CAMK2D (calcium/calmodulin dependent protein kinase II delta)
- KCNV1 (potassium voltage-gated channel modifier subfamily V member 1)
- KCNIP1 (potassium voltage-gated channel interacting protein 1)
- NPY2R (neuropeptide Y receptor Y2)
- ADRB2 (adrenoceptor beta 2)
- PCSK9 (proprotein convertase subtilisin/kexin type 9)
- CHP1 (calcineurin like EF-hand protein 1)
- FXYD1 (FXYD domain containing ion transport regulator 1)
- KCNAB2 (potassium voltage-gated channel subfamily A regulatory beta subunit 2)
- SCN1B (sodium voltage-gated channel beta subunit 1)
- DLG1 (discs large MAGUK scaffold protein 1)
- BCL2 (BCL2 apoptosis regulator)
- NOS1 (nitric oxide synthase 1)
- FXYD5 (FXYD domain containing ion transport regulator 5)
- DPP6 (dipeptidyl peptidase like 6)
- AMBP (alpha-1-microglobulin/bikunin precursor)
- SLC30A1 (solute carrier family 30 member 1)
- YWHAH (tyrosine 3-monooxygenase/tryptophan 5-monooxygenase activation protein eta)
- KCNA5 (potassium voltage-gated channel subfamily A member 5)
- KCNMB1 (potassium calcium-activated channel subfamily M regulatory beta subunit 1)
- PIAS3 (protein inhibitor of activated STAT 3)
- ENSA (endosulfine alpha)
- KCNK2 (potassium two pore domain channel subfamily K member 2)
- GPLD1 (glycosylphosphatidylinositol specific phospholipase D1)
- PRPF18 (pre-mRNA processing factor 18)
- NEDD4L (NEDD4 like E3 ubiquitin protein ligase)
- NHERF4 (NHERF family PDZ scaffold protein 4)
- CNIH3 (cornichon family AMPA receptor auxiliary protein 3)
- SCN2B (sodium voltage-gated channel beta subunit 2)
- WNK4 (WNK lysine deficient protein kinase 4)
- KCNMB3 (potassium calcium-activated channel subfamily M regulatory beta subunit 3)
- GPD1L (glycerol-3-phosphate dehydrogenase 1 like)
- BSND (barttin CLCNK type accessory subunit beta)
- DRD4 (dopamine receptor D4)
- SGK1 (serum/glucocorticoid regulated kinase 1)
- KCNAB1 (potassium voltage-gated channel subfamily A regulatory beta subunit 1)
- KCNE1 (potassium voltage-gated channel subfamily E regulatory subunit 1)
- GRM7 (glutamate metabotropic receptor 7)
- KCNIP3 (potassium voltage-gated channel interacting protein 3)
- KCNIP4 (potassium voltage-gated channel interacting protein 4)
- ARPP19 (cAMP regulated phosphoprotein 19)
- CACNA2D2 (calcium voltage-gated channel auxiliary subunit alpha2delta 2)
- KCNMB4 (potassium calcium-activated channel subfamily M regulatory beta subunit 4)
